Tiotixene
Homo sapiens, DSigDB

Evidence: approved drug, ChEMBL activity

Targets (2):
- ATXN2 (ataxin 2): Potency 35481.3 nM
- IDH1 (isocitrate dehydrogenase (NADP(+)) 1): Potency 25929.0 nM
